FOXD4L1 (forkhead box D4 like 1)
Homo sapiens, ChEA3 tissue library, pancreas

Content: genes co-expressed with the factor in samples of this tissue

Co-expressed genes (300):
ACP4 PRAC2 TUBB8 KCNIP3 SLC6A12 TRIM80P DUXAP9 ORC6 KRT38 HOXB13 FOXD4L5 SHC3 COL6A4P1 SLC22A13 TBC1D3B AC136616.1 CICP3 RP11-381O7.3 CTD-2206N4.4 CGREF1 GINS4 WDR55 AC005014.5 RP11-598D12.4 FAM47DP
USP6 ADI1 FAM86B3P HM190170.1 KIF18B PRR20C URB1 SPATA31A1 CTC-281F24.5 RP11-989E6.11 KCNJ14 AQP7P5 RP11-332P22.2 SLC6A10P SALL1P1 ADAM11 CYP27C1 DFFA NXF4 TUBB8P5 PKD1L1 METTL8 FERRY3 TBC1D3P5 L2HGDH
FAM86C1P FAM166AP6 BCAN PRR20A PRR20B PRR20D PRR20E XRCC2 PRAMEF25 PPARGC1B CALML6 RP11-231I13.2 CCDC166 SLC35D4 OSR1 ANKRD13B ITIH6 MOK PDP2 GNE TMEM95 CTD-2535P7.2 RP11-76E16.2 SEMA3A RP11-486O13.3
OPN1MW3 UGT1A1 ABCC11 TFAP2A CST9 TPCN2 HECW1 OR4C4P PHKG1P2 CTD-2311M21.2 ESCO2 PRR13P1 ALG1L13P RP11-169L17.5 ZNF280A SLC29A4P2 POFUT3 OTX1 RP11-1212A22.7 TEKTL1 FAM86C2P RP13-580B18.2 CHEK2 FOXK1 AQP7P4
NKPD1 RP4-604G5.3 COL20A1 CBY2 CCDC33 TBC1D3P2 GNB3 NKX2-5 HTR6 AC012512.1 MOSPD2 CTD-2516K3.3 PDZD9 ZKSCAN3 DBF4B MTCO1P9 UBQLN3 PTCD3 IL27RA SHISA9 RP11-9J18.1 NUP210P1 CMSS1 TEX28 RP11-21C4.5
ABCA10 BPIFA3 PPP1R26P2 SLC27A5 PABPC1P12 ZNF519 SLC5A3 SH3TC2 GS1-590J6.2 SPATA31A6 RUMY3 INTS4P1 HK2P1 HSD17B1P1 SMG1P7 HERC2P4 GPSM2 GOLGA6D GOLGA6L22 MROH4P HOXB8 LMNTD1 OR10U1P NAPSA FOXD4L4
KCNJ12 ZNF646P1 GLDCP1 ABCG4 ANTXRL EREG ENTR1P1 ICAM5 CT47A12 PES1P1 SLC30A3 KHDC1 BCRP3 GRIN2C OTOL1 FIRRM RP11-455G16.1 NXNL2 HSD17B1 GJA8 GOLGA8EP REXO1L6P ATP2A1 RP11-385D13.1 COLGALT1
ABCA9 WDR97 POM121L6P TEX13D ALDH7A1 KRT17P5 BAGE2 RP11-169L17.3 SLC25A41 PSPN ABCA6 DMRTC2 SFTPB AC007040.11 RARRES2P7 FBXO24 HSD3B7 TBC1D28 MROH2A RP11-98J23.1 PLA2G4D CT476828.21 CT476828.5 GINS3 GOLGA8R
MMS22L ZKSCAN5 PMS2CL RP11-819M15.2 AC136352.1 RP11-114H7.2 RDH16 TRIM65 CASP10 SULT1C5P ACTRT1 WBP11P1 SSX3 FAM90A2P PFAS FAM111B RP11-152F13.13 RNASE10 MCIDAS PIGL SPATA31A3 GAGE1 MTND5P28 WTIP DNAH3
CEP43 UHRF1 SRGAP1 CLUH TTL SERHL2 USP17L15 MRPS5 POLR1HASP NUF2 RP11-864G5.1 RP11-726G1.1 SIGLEC21P SLCO1A2 SPATA31B1P C2CD3 ZC3H18 KRT17P4 ERCC2 DCAF8L2 ZDHHC11 ZNF385C QPCTL CPN2 SCLY
RBM28 RP11-104C4.2 GIGYF1 CYP2E1 MYOM3 PRDM13 KATNAL2 GALR1 IGFL4 ABCD1P2 OR7E94P SLC22A25 LMAN1L SMYD4 SIGLEC29P SHC1P1 AC008072.1 AC068279.3 MORN1 NOS1AP SPATA31E1 NR2F1 CHST12 RP13-150K15.1 NRROS
CYP11B2 USP17L23 TTC24 ADD2 FOXD2 TPTE2P2 FOXD4 RBM22P6 PAX8 SIX1 PRDM8 HELB RPL3L TEX22 AC018641.7 POLE RP11-64C12.3 SPRY4 CYP4A22 KLK3 KRT76 ZNF169 DHODH RP11-432M8.5 ADTRP
